Organism: Homo sapiens
Source: Gene Ontology annotations
Aspect: biological process
Evidence codes: IBA biological aspect of ancestor; IDA direct assay; IEA electronic annotation; IGI genetic interaction; IMP mutant phenotype; ISS sequence or structural similarity

Genes annotated directly (29):
- BCL2L11 (BCL2 like 11): involved in, IMP PMID:21671007
- BOK (BCL2 family apoptosis regulator BOK): involved in, ISS; IEA
- BECN1 (beclin 1): involved in, IMP PMID:27031958; ISS; IEA
- GSDME (gasdermin E): involved in, IDA PMID:21522185
- PMAIP1 (phorbol-12-myristate-13-acetate-induced protein 1): involved in, IDA PMID:21454712
- TP53 (tumor protein p53): involved in, IMP PMID:14963330; IMP PMID:27031958; ISS
- NHERF1 (NHERF family PDZ scaffold protein 1): involved in, IDA PMID:20012548
- MIR16-1 (microRNA 16-1): involved in, IGI with RNAcentral:URS00003D1AE3_9606 PMID:16166262
- BBC3 (BCL2 binding component 3): involved in, IMP PMID:17289999; IMP PMID:27031958; ISS
- BCAP31 (B cell receptor associated protein 31): involved in, IMP (has participant FIS1) PMID:21183955
- MIR27B (microRNA 27b): acts upstream of or within, IGI with TNF (occurs in synovial cell) PMID:31124343
- MIR15A (microRNA 15a): involved in, IGI with RNAcentral:URS00004BCD9C_9606 PMID:16166262
- S100A8 (S100 calcium binding protein A8): involved in, IDA PMID:19935772
- FIS1 (fission, mitochondrial 1): involved in, IMP (has participant BCAP31) PMID:21183955
- SEPTIN4 (septin 4): involved in, IMP (has input SIAH1; has input XIAP) PMID:21185211
- BAX (BCL2 associated X, apoptosis regulator): involved in, IMP PMID:14963330; IMP PMID:21199865; IMP PMID:21262771
- STYXL1 (serine/threonine/tyrosine interacting like 1): involved in, IMP PMID:21262771; IMP PMID:24709986; IBA
- CLU (clusterin): involved in, IMP (has input BCL2L1; has input BAX) PMID:21567405
- DDIT3 (DNA damage inducible transcript 3): involved in, IMP PMID:27031958
- BCLAF1 (BCL2 associated transcription factor 1): involved in, IMP (has input TP53) PMID:17938203
- CAV1 (caveolin 1): involved in, IMP PMID:21382479
- TAF6 (TATA-box binding protein associated factor 6): involved in, IDA PMID:20096117
- ADCY10 (adenylate cyclase 10): involved in, IEA
- NKX3-1 (NK3 homeobox 1): involved in, IDA PMID:17486276
- BID (BH3 interacting domain death agonist): involved in, IMP PMID:21262771; IBA
- S100A9 (S100 calcium binding protein A9): involved in, IDA PMID:19935772
- SIAH1 (siah E3 ubiquitin protein ligase 1): involved in, IMP (has input XIAP) PMID:21185211
- NUPR1 (nuclear protein 1, transcriptional regulator): involved in, IMP PMID:27031958; ISS; IEA
- LCK (LCK proto-oncogene, Src family tyrosine kinase): involved in, IMP PMID:16116473

Further genes annotated to more specific terms (22):
- RNF183 (ring finger protein 183)
- NCK2 (NCK adaptor protein 2)
- PDCD5 (programmed cell death 5)
- EIF5A (eukaryotic translation initiation factor 5A)
- MSX1 (msh homeobox 1)
- UBB (ubiquitin B)
- MMP2 (matrix metallopeptidase 2)
- VNN1 (vanin 1)
- MIR186 (microRNA 186)
- MYC (MYC proto-oncogene, bHLH transcription factor)
- MCL1 (MCL1 apoptosis regulator, BCL2 family member)
- SIRT1 (sirtuin 1)
- RPS7 (ribosomal protein S7)
- RPL26 (ribosomal protein L26)
- SFPQ (splicing factor proline and glutamine rich)
- NACC2 (NACC family member 2)
- FBXW7 (F-box and WD repeat domain containing 7)
- TP53BP1 (tumor protein p53 binding protein 1)
- SOD1 (superoxide dismutase 1)
- FBH1 (F-box DNA helicase 1)
- NCK1 (NCK adaptor protein 1)
- RPS3 (ribosomal protein S3)

GO term: positive regulation of intrinsic apoptotic signaling pathway
Any process that activates or increases the frequency, rate or extent of intrinsic apoptotic signaling pathway.
Identifier: GO:2001244
Synonyms: positive regulation of intrinsic apoptotic pathway; positive regulation of intrinsic apoptotic signalling pathway; positive regulation of mitochondrial-mediated apoptotic pathway
Parent terms: is a positive regulation of intracellular signal transduction; is a positive regulation of apoptotic signaling pathway; is a regulation of intrinsic apoptotic signaling pathway
Regulates: positively regulates intrinsic apoptotic signaling pathway
Child terms with annotated genes: positive regulation of oxidative stress-induced intrinsic apoptotic signaling pathway (7); positive regulation of intrinsic apoptotic signaling pathway in response to DNA damage (4); positive regulation of endoplasmic reticulum stress-induced intrinsic apoptotic signaling pathway (9); positive regulation of intrinsic apoptotic signaling pathway by p53 class mediator (9)
